Organism: Homo sapiens
Source: Enrichr library Rummagene kinases
Set type: gene sets mined from supplementary tables of open-access papers
Resource: https://rummagene.com/

Genes (1196):
TMPRSS12, THEMIS2, USP39, YPEL2, EDARADD, RFC2, ZFYVE28, GMIP, FGF1, BAK1, STAT3, TRAF3, DHRS11, CXCL13, GXYLT2, PWWP2B, NUMA1, COMMD6, ZP1, ADAMTS7, BCL9, CCDC71, NPY5R, COMTD1, FER,
MUSK, HSPG2, EHMT2, FAM90A5, HPCAL1, NOD2, ADAM28, ZNRF1, ATG101, ACSL1, NPTX2, MEIS1, SOX30, EPHA3, TBC1D14, INPPL1, FAM90A24, JAK1, WASHC2A, OSBPL6, LTO1, NYNRIN, SHLD1, ANO4, N4BP2,
MRAP, RGL2, CACNG8, TENM4, KCTD19, FRAS1, MFSD6, DNAAF5, TRIM44, ORAI3, MYLIP, DIPK2A, TAF3, ZSCAN2, HELZ2, CHID1, ZFYVE27, CSH2, FGFR4, KIAA1191, RNF39, MTMR3, DAXX, ESR1, FAM90A26,
IGF2BP3, CTRB1, NMRK2, PHLDB3, STRA8, ARHGAP27, GFM1, SMAD6, RAB3C, EEF1E1, BEND7, PLCG1, MX2, UGT2B10, SLC25A52, PCMTD1, PPP1R27, TBC1D21, PLXNA4, RFFL, FAM90A2P, ZHX2, ANKRD10, PACRGL, NDUFV2,
TNNT3, RGS18, SYNE4, GPR45, SMNDC1, SNTB1, PTPRF, WASHC2C, XTBD1, GLRA3, CHST11, LDHD, FAM90A15, MACF1, PTH2, CACNA2D4, RAPH1, MAD1L1, TMEM132B, FAM90A23, TAF1C, RORA, CDCA5, PRRC2A, OPCML,
SDK1, PPFIA2, SLC18A2, PGBD5, SLC35A1, SNAPC3, PARP11, CXCL1, SFXN5, DNAJC6, SH3GL1, USO1, DGKI, VIM, TEAD4, ECPAS, SLC7A9, LAMTOR4, HLA-DQB1, ECI1, TFAP2A, SPATS2, KCTD3, MGAT5B, SLC9D1,
ACTR3B, MAD2L1, CD247, CLDN1, GTSF1, TMEM175, MRGPRF, ARID1B, FBN1, SLC16A5, KALRN, DNAH10, NSG1, PAX2, HLA-DQB2, DNAH9, IFT22, DLGAP1, RUNX3, KIRREL3, OCA2, TIMM44, ARHGEF4, CADPS, FASTKD4,
SNAPC1, ARHGAP18, BCDIN3D, IWS1, LTN1, FAM90A14, ARFGEF3, HCN4, TPP2, TRAK1, HLA-DMA, VN1R4, AMT, CASR, NELL1, ZNF521, GH1, CCDC88A, BFSP2, CBR1, ERN2, SEMA4B, THRA, ZNF493, AP3D1,
CLCN3, ZC3H7B, CSPP1, TTLL8, PROM2, LPAR3, TJAP1, CDYL, HES7, SGPP1, STARD3, SETD1B, CACUL1, USHBP1, APBB2, PPP2R3A, SFTPA2, GLRX3, STX6, ZNF292, ASPH, FAM90A12, CAPS2, EIF3D, CYP11B1,
PTP4A3, EDDM3A, CGAS, CYP1A2, ZNF598, PCCA, SLC10A4, NLRC3, ARL2, MYL1, SEMA4F, KIF5C, CHMP7, RPLP0P6, CCDC61, PRKCE, YTHDC1, EZH1, LRP5, SPG7, BMP5, COL18A1, NACC2, COMMD7, FARP1,
SOX5, NTNG2, WRAP73, OR2W1, RAB1B, AGAP1, CDH24, LAMP1, KDM2A, REPS1, HOXB3, RSPH14, SPTBN2, TNKS, BANP, CTRB2, FAM90A19, SF1, ELAPOR2, ADGRA1, AKAP13, ESYT2, IDH3B, ADAMTS6, TFG,
KCNIP4, MSLN, MYO15B, CYP11B2, HECW1, H3-5, PAX7, FBXL7, DACT3, FAM120B, PTPRO, TLX2, DAPK3, CCDC57, VPS36, NELFCD, API5, ASTL, OR11A1, SENP7, ATP5F1D, CDH15, CCDC136, USP44, CDK5R2,
SARDH, SGCZ, USP6, NOTUM, SEMA4C, MKLN1, RPS15, SFSWAP, KCNB1, LAT, ZNF551, IL36A, NSUN4, KTN1, FBLN1, PHF1, HOXD3, GPR62, FAM90A16, OAZ2, SETD7, TAFA5, PTPRS, SLC18A1, PROC,
PATL1, DHX16, CDH26, COQ5, PLEKHA5, PNMA8B, ANKRD53, GRIK4, INTS1, HIVEP1, SPOP, NXPE3, RCVRN, DYNLT5, SLCO3A1, FAM90A22, PNPLA2, UBE2G1, TCP10L, DAW1, POMT1, FAM90A1, IGFBP3, SLC26A8, TSKU,
IPO7, STX4, TRAPPC12, FAT4, MYO1H, HEYL, MR1, GPT2, PGAP2, NRTN, OR5B12, PSMD13, FCGR1BP, NTSR1, AKAP8, UGT2B7, AHRR, ALS2, HEXIM1, DISP3, CASZ1, NNMT, CEACAM4, MSC, IGF2R,
SLC38A8, CCDC85C, ALOXE3, EXOG, WDPCP, WDR97, APC, KCNN4, NXNL2, ARSI, S100B, PALM3, KCNAB2, EXOSC4, PTPRN2, R3HCC1L, KBTBD8, SVOP, CIDEA, RBFOX3, UGT2B11, RPS6KA2, MYH11, MTF2, ZFP90,
BARD1, SGCG, NXPH1, TLX1, GCA, SEMA4G, TMEM132C, RUBCN, SPSB4, CD6, VGLL4, RAB37, CDADC1, LINGO3, ZNF852, ZNF329, MPRIP, VANGL1, MICB, GALNT16, RAB14, TMED2, ALPP, KDM8, BRWD1,
PSCA, FAM90A7, SMAD3, PTPRA, TBX5, MTSS2, TPRA1, LRRC32, FNDC8, POMGNT2, NR1H2, FHIT, CACNA1E, GALNT18, TNXA, GALNT2, USP48, ANKLE2, FAM110B, TMPRSS13, UVSSA, IGSF21, PAPPA2, CASP2, CFB,
HS6ST3, GALNT17, CLGN, IER3, RPL14, MIS18A, MAP2K1, CLN8, BMAL1, DDAH2, COPS5, SBF1, SAYSD1, BCAP29, NR2E1, HLA-DRB4, DPCD, SCRIB, LAMA5, PEBP4, PRKAA2, UNC5B, TGIF1, BATF, GUSB,
CYFIP1, FCER1A, MRGBP, TUBA8, ZNRF3, BCAS3, FMOD, MMP20, GSE1, ARFGAP2, MORC1, AIG1, PRKG2, TNRC18, MFSD6L, ADAP2, INPP5E, DAPL1, SLC6A5, IER5L, UGT2B15, SLC25A51, FAM90A18, BHLHA15, AP2S1,
SAP30BP, MAPK8IP3, ALPI, LRRC27, ZC3H3, PHF12, IRGQ, CCDC177, TUSC3, HJV, XPO7, ATP10D, RARRES1, CPA5, HOPX, TPRN, QTGAL, GLI2, HRH2, BPIFC, DNAH17, ZNF410, PHACTR3, TMEM74, KCNG2,
EDDM3B, TECPR1, KLC1, LRRK1, H3-3A, TESMIN, CCDC28B, NSD1, FAM171A1, GUF1, METTL9, HLA-DRB5, HIVEP3, COL9A3, CABP2, ZBED4, UNC5A, CREB5, DOCK4, PARP6, ATP10A, KCNE2, KCMF1, TRAP1, SLC25A21,
BCAT1, PPM1M, TIMM23, SH3TC1, INTS3, STK32C, CAPN1, MKRN1, GATA5, GFRA3, MAST3, DRG2, FERMT2, HOXA10, XPO1, ANKFN1, P2RX1, GDNF, PLCD4, LINGO1, C1QC, DOCK1, UBALD1, IGDCC3, PKN1,
MYO1C, KCTD15, ZNF202, DAAM2, DIP2C, TRPC4AP, ANKRD13B, RLF, LRP8, CPTP, RNF44, TUBB3, CEP72, CFAP43, NKIRAS2, PCNX2, CSGALNACT1, TMEM87B, POU2F2, ZMPSTE24, ONECUT2, EXOSC9, MIB2, ABCB8, GGA3,
MACROH2A1, TTR, UBE2E1, ENTR1, DAGLB, CDC50A, GFI1, OPTC, ONECUT3, FBXO4, ARMC5, MGARP, CYBC1, OSBPL3, ALDOA, ADGRG1, HSPBAP1, CXCL3, FBXW11, FOXK1, CES4A, SLCO1C1, AHDC1, ROR1, SORCS2,
GMEB2, DIO2, WDCP, CHPT1, PPP2R1A, SNCA, DZIP1, GRIK5, FAM90A8, SPART, CNN3, MOG, ASPA, PLEC, MSH4, PEG10, STAT5A, KITLG, FRMD4A, CCL23, VWA5B2, ANKRD26, NR4A3, CTR9, PICK1,
CFAP65, AHCY, RTBDN, VWA2, GNA12, AGTR1, MEGF6, SPAG4, ZMYND11, NEU1, MKRN4P, CKAP4, CTNNBL1, KDM4B, KRT26, KLHL2, POU4F2, DNAI2, NETO1, KCNB2, RAB27A, MANEAL, PTPN2, BRPF1, GPX4,
GH2, TMEM72, PSD3, ETS1, CLEC16A, FAM90A9, SH2B3, ALMS1, NSD2, VSTM4, SH3TC2, IQSEC1, OPRM1, NF2, PNN, KRABD3, OTX2, TBL1XR1, INTS6, OSBPL5, BCL11A, ASB4, P3H1, LRRC56, FAM90A20,
ALK, ARL6IP5, MAST4, JOSD1, ADAM32, DKK2, NOP2, ROR2, CDK6, TBL3, TNXB, UEVLD, EGFL8, SLC66A2, ALDH1A3, RHBDF1, REEP3, SCUBE2, WDR73, LGALS2, FAM90A10, ISM1, TLL1, ENPP5, SLC6A16,
SULT2B1, HCN2, ZFHX3, PTAFR, MRPL12, MUC6, ACP6, SMURF1, RFX7, ARHGAP17, CNOT4, NDRG4, TGFB1I1, DYNC2I1, RIPK1, ARHGAP10, WIPI1, SMARCA5, CRIM1, DUSP1, HPGD, KCNJ1, WNT2, NIPA2, B3GAT2,
CMIP, OGDHL, HOXB9, SLFN11, LY6G5B, SPIDR, NRSN1, RELB, PYCR1, PRR5L, CABP1, CYB561D2, KCNK9, MICA, CDC42SE2, PTP4A1, CACNA2D3, SMPD1, MARS2, OLFML2B, UBE3C, GHR, TMEM200B, LNPEP, GRK5,
KRTAP4-11, RAB3B, GFOD2, FBXO6, RPL27A, COG3, SMAD7, ALPG, FBXL16, IPCEF1, BMP7, LSM2, IFT43, KCNN2, HAAO, STK24, NCAM1, ZFP36L2, ATP11A, PTPRE, FAM241A, PSME2, RSL24D1, LARP6, GRK2,
CUL4A, COX6A1, BCL3, KATNIP, TANC1, GTF2IRD1, DNAH11, F2RL1, DMKN, MAT2A, BTRC, TESK1, STAMBP, MDGA2, WAPL, TANC2, USP32, GAP43, STBD1, EFNA5, ERCC2, GABBR2, PDE3A, MRNIP, CSH1,
ZDHHC7, CACNA1H, SDHB, SPAG7, UGT2B17, NRF1, CBFA2T3, PYY3, RIMBP2, FOXN2, FILIP1, OR10X1, TMEM134, LPIN1, GJB3, GPAT2, NPHP4, REM1, RBL1, SGSM2, APOB, MCF2L, DMRTA2, EPHA4, STUM,
HCFC2, MBTD1, BCL7A, H6PD, SNAPIN, RPLP0, SLC22A3, VARS1, KIF2C, AGPAT2, TLE1, SLC27A3, COG2, MYT1L, MLH3, GALNT9, SHF, DENND5A, NRXN2, NPBWR1, SNAI2, OCIAD2, WDR91, CACNA1G, ZNF687,
FOXM1, CCDC54, EPHA10, NKTR, TRMT10C, TMEM243, SLC35D1, SYNE2, GRIK2, GAB1, DENND4A, TBC1D2B, MOB4, UBASH3B, PCGF2, VSTM2L, FAM78B, MADCAM1, FIGN, LY6G5C, PAX6, CHD9, CENPV, UBXN7, SLC38A3,
GZMM, WASF3, SORD, ASIC2, CTIF, SDCBP2, CREB3L2, CEACAM3, MN1, DNM3, SETD6, TRIP6, FCGR1A, ZCCHC7, FES, ADAMTSL5, SMOC2, CELSR1, MAP9, NTN1, HERC2, BRMS1L, HLA-DRB1, MYD88, RAB23,
WNT6, SLCO5A1, MED23, ZNF362, HAL, KCNJ15, PLCL2, LRATD2, NEURL1B, COP1, DDC, RHOBTB2, DNAJB8, ZKSCAN7, DUSP11, CMPK1, WDR5, SGPP2, EIF4E3, NKX6-2, ACSL6, SPOCK3, LRRN4, NOS1, SLC39A13,
ARPP21, MLH1, MAGI1, RNF150, ASAH1, PROX1, OCIAD1, CCDC88B, SH2D1B, FADS2, ETV5, PTGES3, ATAD2B, LDB2, TJP3, HPSE2, GLB1L3, GFPT2, ISLR2, EFHD1, GDF6, UGT2B28, GTF2E2, ABLIM2, MAGOHB,
ARHGAP24, COL12A1, SMAD1, TRAPPC9, EVA1A, PIEZO1, WDR27, FAM13C, ARHGAP12, FAT3, CLU, TBCD, HES6, GPT, SPAG16, CD63, RASGRP4, ST6GALNAC3, H1-1, FAM43B, CEP104, EIF5, MYO1B, MBNL1, TRPM2,
UGT2B4, ADARB2, ADGRF3, GALNS, KCNQ1, PLEKHA7, KCNQ3, AP2A2, ARHGEF10, VASH1, FGF12, EPS8L2, LY9, IMPA2, HLTF, LIN37, GNA11, LMBR1L, COL4A2, GNG7, DAB1, MFAP3L, SLC44A2, FGGY, EXOC3L2,
PRRC2B, BTBD1, MEDAG, FBXL5, RFTN1, FZD4, SLC5A9, CTNND2, SHC2, MX1, CAMTA1, TSPAN10, FAM180A, ITPA, TSPAN18, MUC2, KCNE1, BIN2, IL17D, RFT1, ZNF827, ZWINT, RBX1, CTCF, MELTF,
CAPN2, MCMDC2, TAP2, SFTPA1, LGALS3BP, PBX4, PFKP, EDNRB, STAB1, RNF111, ZNF703, HOOK2, LPP, DLD, ITGB4, EMILIN3, FAM90A13, UBE2E2, AGRN, EP400, PCGF3, CIAO3, SPAG5, CNTLN, OBSCN,
FAM90A27P, SEL1L2, GAS7, RAB11FIP4, TSBP1, CLSTN2, FAM90A17, EHD4, AGR2, USP42, PIDD1, NANP, MYDGF, JADE1, HOXD4, FCGBP, DGKH, KRT72, KMT5C, PYY, SLC2A9, ENPP6, PTBP1, PPP1R10, TPD52,
PRR22, SPEG, SLFN13, SMTNL2, PCLO, CXCL2, BIN1, KRT77, BAHCC1, PBX1, ATRNL1, EEF1AKMT2, TRNP1, DMPK, DUSP6, VPS52, TIPE1, MIP, HLA-DOA, ACTN2, ALCAM, ZNF600, TCAIM, CHRNA1, NODAL,
AGAP3, SLC25A22, SPECC1, CELF4, CHST8, ATP2C2, TSPAN9, PRKCZ, MYLK4, AGO2, TCF3, SLC6A9, CADPS2, GALNT13, BRCA2, HLA-DRB3, MED24, ZNF250, TIMM23B, PRDM16, CCL15, COL11A2, ZNF235, NCOR2, RAB1C,
DEPDC1B, PPP1R14B, CUL3, NFATC1, PHACTR1, DNAH12, NKPD1, ACO1, RASA3, MUC5B, C3, DNAJB1, PEMT, MAP10, SDR42E1, NXN, ALX4, NEK7, SHH, ANK2, PDCL, GPR61, HEMK1, MMP16, ABTB3,
CBLN1, GRXCR1, GIPC1, MET, HELB, DPP6, TRIM40, UBE2Q1, RNF215, CSHL1, ODAD3, LARP1, PMEPA1, ATF6B, MRPS14, SMIM15, IRX4, UNC45A, TEX12, TMEM18, OLIG3

Gene list: PMC5001239-12864 2016 2906 MOESM1 ESM.xls-S2a Hyper Gene ID-AATK AATK
Study: PMC5001239
